# regulation of action potential firing rate

Organism: Homo sapiens
Source: Gene Ontology annotations
Aspect: biological process
Evidence codes: IEA electronic annotation; ISS sequence or structural similarity

Any process that regulates the frequency of action potentials in a spike train.

Genes annotated directly (3):
- KCNK9 (potassium two pore domain channel subfamily K member 9): involved in, ISS; IEA
- KCNC2 (potassium voltage-gated channel subfamily C member 2): involved in, ISS
- KCNK3 (potassium two pore domain channel subfamily K member 3): involved in, IEA

Identifier: GO:0099605
Parent terms: is a regulation of action potential
